# regulation of cell division

Organism: Pseudomonas aeruginosa PAO1
Source: Gene Ontology annotations
Aspect: biological process
Evidence codes: IBA biological aspect of ancestor; IEA electronic annotation

Any process that modulates the frequency, rate or extent of the physical partitioning and separation of a cell into daughter cells.

Genes annotated directly (2):
- minC (septum formation inhibitor): involved in, IEA
- PA1366 (hypothetical protein): involved in, IBA

Further genes annotated to more specific terms (2):
- PA3008 (cell division inhibitor SulA)
- PA0671 (hypothetical protein)

Identifier: GO:0051302
Parent terms: is a regulation of cellular process
Regulates: regulates cell division
Child terms with annotated genes: negative regulation of cell division (2)
